Compounds and their targets, DGIdb
Organism: Homo sapiens

BENZPHETAMINE HYDROCHLORIDE: SLC6A2 (other/unknown; ChEMBL); SLC18A2 (inhibitor; ChEMBL)
AMPHETAMINE SULFATE: SLC6A2 (other/unknown; ChEMBL); SLC6A3 (other/unknown; ChEMBL)
PHENTERMINE RESIN: SLC6A2 (other/unknown; ChEMBL, TEND, TTD, TdgClinicalTrial); SLC6A3 (TEND, TdgClinicalTrial); SLC6A4 (TEND, TdgClinicalTrial)
GUANADREL SULFATE: SLC6A2 (other/unknown; ChEMBL, TEND, TdgClinicalTrial); FDXR (TTD)
PHENMETRAZINE: SLC6A3 (TEND, TTD, TdgClinicalTrial); SLC6A2 (TEND, TTD, TdgClinicalTrial)
FENCAMFAMIN: SLC6A3 (TEND, TdgClinicalTrial)
DIETHYLPROPION: SLC6A3 (TEND, TdgClinicalTrial); SLC6A2 (TEND, TTD, TdgClinicalTrial); SLC6A4 (TTD)
RTI-336: SLC6A3 (TTD)
Amfetamine transdermal: SLC6A3 (TTD)
ALTROPANE I-123: SLC6A3 (TTD)
IOFLUPANE I-123: SLC6A3 (TTD)
Bupropion+naltrexone: SLC6A3 (TTD); SLC6A2 (TTD)
GSK-1360707: SLC6A3 (TTD); SLC6A2 (TTD); SLC6A4 (TTD)
NS 2359: SLC6A3 (TTD); SLC6A2 (TTD); SLC6A4 (TTD)
ALTROPANE: SLC6A3 (TTD, TdgClinicalTrial)
AMITIFADINE HYDROCHLORIDE: SLC6A3 (TTD, TdgClinicalTrial); SLC6A4 (TTD, TdgClinicalTrial); SLC6A2 (TTD, TdgClinicalTrial)
DEXMETHYLPHENIDATE: SLC6A3 (inhibitor; ChEMBL, GuideToPharmacology, TTD, TdgClinicalTrial); SLC6A2 (inhibitor; ChEMBL, TdgClinicalTrial)
DASOTRALINE: SLC6A3 (inhibitor; ChEMBL, TTD); SLC6A2 (inhibitor; ChEMBL, TTD); SLC6A4 (inhibitor; ChEMBL, TTD)
AMITIFADINE: SLC6A3 (inhibitor; ChEMBL, TTD); SLC6A4 (inhibitor; ChEMBL, TTD); SLC6A2 (inhibitor; ChEMBL, TTD)
[3H]WIN35428: SLC6A3 (inhibitor; GuideToPharmacology)
NOMIFENSINE: SLC6A3 (inhibitor; GuideToPharmacology); SLC6A2 (inhibitor; GuideToPharmacology); EHMT2 (DTC)
SOLRIAMFETOL: SLC6A3 (inhibitor; GuideToPharmacology); SLC6A2 (inhibitor; GuideToPharmacology, TdgClinicalTrial); SLC6A4 (TdgClinicalTrial)
COMPOUND 58 [PMID: 25037917]: SLC6A3 (inhibitor; GuideToPharmacology); SLC6A7 (inhibitor; GuideToPharmacology)
AMPHETAMINE ASPARTATE: SLC6A3 (other/unknown; ChEMBL); SLC6A2 (other/unknown; ChEMBL)
AMPHETAMINE ADIPATE: SLC6A3 (other/unknown; ChEMBL); SLC6A2 (other/unknown; ChEMBL)
DEXTROAMPHETAMINE ADIPATE: SLC6A3 (other/unknown; ChEMBL); SLC6A2 (other/unknown; ChEMBL); SLC18A2 (inhibitor; ChEMBL)
4-METHYLTHIOAMPHETAMINE: SLC6A4 (DTC)
EVODIAMINE: SLC6A4 (PharmGKB); TOP1 (DTC)
DEXFENFLURAMINE: SLC6A4 (TEND, TdgClinicalTrial); TPH1 (inhibitor; GuideToPharmacology); TPH2 (inhibitor; GuideToPharmacology)
AD-337: SLC6A4 (TTD)
PAROXETINE HYDROCHLORIDE: SLC6A4 (TTD)
Lu-AA34893: SLC6A4 (TTD)
BRASOFENSINE: SLC6A4 (TTD)
SEP-228432: SLC6A4 (TTD)
BGC-20-1259: SLC6A4 (TTD)
DA-8031: SLC6A4 (TTD)
LITOXETINE: SLC6A4 (TTD); HTR3A (TTD)
TIANEPTINE: SLC6A4 (TTD); OPRM1 (PharmGKB)
AVP-786: SLC6A4 (TTD); SIGMAR1 (TTD)
BL-1021: SLC6A4 (TTD); SLC6A2 (TTD)
